Organism: Mus musculus
Source: CellMarker 2.0
Tissue: Adipose tissue
Condition: normal

Marker genes (11):
- Mgp (matrix Gla protein): experiment (PMID 32066997)
- Cxcl14 (C-X-C motif chemokine ligand 14): experiment (PMID 32066997)
- Cd44 (CD44 antigen): experiment (PMID 29925944)
- Ccn5 (cellular communication network factor 5): experiment (PMID 32066997)
- Sdc1 (syndecan 1): experiment (PMID 29925944)
- Apod (apolipoprotein D): experiment (PMID 32066997)
- Slc3a2 (solute carrier family 3 (activators of dibasic and neutral amino acid transport), member 2): experiment (PMID 29925944)
- Cd34 (CD34 antigen): experiment (PMID 29925944)
- Ly6a (lymphocyte antigen 6 family member A): experiment (PMID 29925944)
- Eng (endoglin): reported as CD105; experiment (PMID 20304811)
- Cd24a (CD24a antigen): experiment (PMID 29925944)

Cell type: Stem cell, Adipose tissue
Cell Ontology: CL:0000034
Papers: Weight loss in obese C57BL/6 mice limits adventitial expansion of established angiotensin II-induced abdominal aortic aneurysms. American journal of physiology. Heart and circulatory physiology 2010 (PMID 20304811) | A stromal cell population that inhibits adipogenesis in mammalian fat depots. Nature 2018 (PMID 29925944) | Single-cell analysis of human adipose tissue identifies depot and disease specific cell types. Nature metabolism 2020 (PMID 32066997)
